Phenotype: Congenital muscular torticollis
Species: Homo sapiens
Database: Human Phenotype Ontology gene annotations
Description: A congenital form of torticollis resulting from shortening of the sternocleidomastoid muscle and leading to a limited range of motion in both rotation and lateral bending.
Identifier: HP:0005988
Synonyms: Torticollis, congenital
Parent terms: is a Abnormal morphology of the musculature of the neck

Genes with this phenotype in their diseases (8):
- COL12A1 (collagen type XII alpha 1 chain): Myopathic Ehlers-Danlos syndrome (ORPHA:536516, occasional)
- COL6A1 (collagen type VI alpha 1 chain): Bethlem myopathy 1A (OMIM:158810)
- GDF3 (growth differentiation factor 3): Isolated Klippel-Feil syndrome (ORPHA:2345, frequent)
- GDF6 (growth differentiation factor 6): Klippel-Feil syndrome 1, autosomal dominant (OMIM:118100); Isolated Klippel-Feil syndrome (ORPHA:2345, frequent)
- MEOX1 (mesenchyme homeobox 1): Isolated Klippel-Feil syndrome (ORPHA:2345, frequent)
- MYT1L (myelin transcription factor 1 like): MYT1L-related developmental delay-intellectual disability-obesity syndrome (ORPHA:647799, occasional)
- PPP2R5D (protein phosphatase 2 regulatory subunit B'delta): Houge-Janssens syndrome 1 (OMIM:616355, 1/4); Houge-Janssens syndrome type 1 (ORPHA:457279, very rare)
- SYNGAP1 (synaptic Ras GTPase activating protein 1): intellectual developmental disorder, autosomal dominant 5 (OMIM:612621, 1/3)
